Organism: Macaca mulatta
Source: Gene Ontology annotations
Aspect: molecular function
Evidence codes: IEA electronic annotation

Genes annotated directly (1):
- MASP2 (MBL associated serine protease 2): enables, IEA

GO term: complement component C4b binding
Binding to a C4b product of the classical complement cascade.
Identifier: GO:0001855
Parent terms: is a opsonin binding; is a complement binding
